Gene set: AHA1
Species: Saccharomyces cerevisiae
Database: YeastEnrichr library PPI Hubs BioGRID 2018
Set type: interaction partners of the named gene

Genes (57):
- NOT3 (CCR4-NOT core subunit NOT3)
- MGT1 (methylated-DNA--protein-cysteine methyltransferase)
- RVB1 (RuvB family ATP-dependent DNA helicase pontin)
- MLP2 (Mlp2p)
- NAB2 (mRNA-binding protein NAB2)
- SPS1 (putative serine/threonine protein kinase SPS1)
- PFK1 (6-phosphofructokinase subunit alpha)
- RPN1 (proteasome regulatory particle base subunit RPN1)
- RPA135 (DNA-directed RNA polymerase I core subunit RPA135)
- HCH1 (Hch1p)
- CDC33 (translation initiation factor eIF4E)
- NTG1 (bifunctional N-glycosylase/AP lyase NTG1)
- SPE2 (adenosylmethionine decarboxylase SPE2)
- EFT1 (elongation factor 2)
- STI1 (Hsp90 cochaperone STI1)
- ARO1 (pentafunctional protein ARO1p)
- PUF3 (mRNA-binding protein PUF3)
- TUB2 (beta-tubulin)
- SRP68 (signal recognition particle subunit SRP68)
- AHA1 (Aha1p)
- TIF1 (translation initiation factor eIF4A)
- KAP123 (karyopherin KAP123)
- CCT4 (chaperonin-containing T-complex subunit CCT4)
- ATG12 (Atg12p)
- SPT10 (Spt10p)
- RAD59 (Rad59p)
- SLT2 (mitogen-activated serine/threonine-protein kinase SLT2)
- RPC40 (DNA-directed RNA polymerase core subunit RPC40)
- SSB2 (Hsp70 family ATPase SSB2)
- PMP1 (proteolipid ATPase)
- RAD24 (Rad24p)
- RPN10 (proteasome regulatory particle base subunit RPN10)
- SPB4 (ATP-dependent RNA helicase SPB4)
- TRP3 (bifunctional anthranilate synthase/indole-3-glycerol-phosphate synthase)
- DUN1 (serine/threonine protein kinase DUN1)
- UFD4 (putative ubiquitin-protein ligase UFD4)
- ULP1 (SUMO protease ULP1)
- HSC82 (Hsp90 family chaperone HSC82)
- GFA1 (glutamine--fructose-6-phosphate transaminase (isomerizing) GFA1)
- ECM29 (Ecm29p)
- CPR6 (peptidylprolyl isomerase CPR6)
- HSP104 (chaperone ATPase HSP104)
- HSP82 (Hsp90 family chaperone HSP82)
- ULP2 (SUMO protease ULP2)
- TUB1 (alpha-tubulin TUB1)
- LYS12 (homoisocitrate dehydrogenase)
- RFC4 (replication factor C subunit 4)
- SPT21 (Spt21p)
- RPN11 (proteasome regulatory particle lid subunit RPN11)
- GCN1 (Gcn1p)
- STE4 (G protein subunit beta)
- RPT5 (proteasome regulatory particle base subunit RPT5)
- SSA1 (Hsp70 family ATPase SSA1)
- MAD2 (spindle checkpoint protein MAD2)
- HPR1 (Hpr1p)
- SSB1 (Hsp70 family ATPase SSB1)
- UBC
